Module: TBA (M183)
Species: Homo sapiens
Database: Blood transcription modules (Li and others, 2014)

Genes (10):
CDX1, EHF, FXYD3, GALNT3, GMDS, KLF5, LAD1, PKP3, TMEM45B, TRIM29
